Organism: Rattus norvegicus
Source: Alliance of Genome Resources disease annotations
Evidence codes: IDA direct assay; IEA electronic annotation; IMP mutant phenotype

Associated genes (19):
- Nos3 (nitric oxide synthase 3): implicated via orthology, IEA based on NOS3 (Hsa)
- Ccl12 (C-C motif chemokine ligand 12): implicated via orthology, IEA based on CCL2 (Hsa)
- Serpina3j (serine (or cysteine) peptidase inhibitor, clade A (alpha-1 antiproteinase, antitrypsin), member 3J): implicated via orthology, IEA based on SERPINA3 (Hsa)
- Serpina3c (serine (or cysteine) proteinase inhibitor, clade A, member 3C): implicated via orthology, IEA based on SERPINA3 (Hsa)
- Aicda (activation-induced cytidine deaminase): marker via orthology, IEA based on AICDA (Hsa)
- Tbk1 (TANK-binding kinase 1): implicated via orthology, IEA based on TBK1 (Hsa)
- Serpina3l (serine (or cysteine) peptidase inhibitor, clade A, member 3L): implicated via orthology, IEA based on SERPINA3 (Hsa)
- Cast (calpastatin): implicated via orthology, IEA based on CAST (Hsa)
- Hck (HCK proto-oncogene, Src family tyrosine kinase): implicated via orthology, IEA based on HCK (Hsa)
- Serpina3n (serpin family A member 3N): implicated via orthology, IEA based on SERPINA3 (Hsa)
- Lyn (LYN proto-oncogene, Src family tyrosine kinase): implicated via orthology, IEA based on LYN (Hsa)
- Mpo (myeloperoxidase): implicated via orthology, IEA based on MPO (Hsa)
- Serpina3a (serine (or cysteine) peptidase inhibitor, clade A, member 3A): implicated via orthology, IEA based on SERPINA3 (Hsa)
- Csf3 (colony stimulating factor 3): implicated via orthology, IEA based on CSF3 (Hsa)
- Ccl2 (C-C motif chemokine ligand 2): implicated via orthology, IEA based on CCL2 (Hsa) | implicated, IMP PMID:8231108
- Serpina3m (serpin family A member 3M): implicated via orthology, IEA based on SERPINA3 (Hsa)
- Il18 (interleukin 18): implicated, IDA PMID:19717152
- Tslp (thymic stromal lymphopoietin): marker via orthology, IEA based on TSLP (Hsa)
- Il10 (interleukin 10): marker via orthology, IEA based on IL10 (Hsa)

Further genes annotated to more specific terms (132):
Agt, Nat1, Hmox1, Fcgr3a, Gdnf, Stat4, Cat, RT1-CE11, Il27, Pon1, Hmgb1l2, Fcar, Proz, Mmp3, Crh, Sod1, Fcgr2a, Hmgb1-ps8, Tgfbi, RT1-CE1, Dscaml1, Ctla4, Abcb1a, RT1-Db1, Tlr3,
Adipoq, Vim, Mlx, Ace, RT1-CE14, Dll1, Cyp1a1, Cx3cl1, Nod2, Serpine1, H2-m10.6l, Plat, Il5, Tnf, Fgf2, RT1-CE16, Ccr2, Cx3cr1, Chi3l1, RT1-DMa, Selp, Tnfrsf1a, Mefv, Hmgb1-ps33, Il23r,
Crp, Timp1, Cpb2, Icam1, Fas, Thbd, RT1-M10-ps4, F5, Mbl2, Fut2, Mmp2, Btnl2, Edn1, RT1-A1, Flt1, Dhcr7, RT1-CE2, Vegfa, RT1-DMb, Crhr1, Mmp9, Cd40lg, RT1-Bb, Ccr5, Nat3,
Nppb, Cfb, Tlr4, Stat3, Ucn, Il21r, Hspa1a, Irf8, Vwf, Vtn, Abcb1b, Vdr, Eln, Mir155, Hspa1l, Ager, RT1-Ba, Cd40, Fcgr2al1, Slc11a1, RT1-S3, RT1-A2, Il4, Itga2, Gfra1,
Il1rn, Mir223, Csf2, Tgfb1, Jag1, Kng2l1, RT1-Db2, Cd86, Ccl26, Hmgb1, Igf1, Hp, Tlr2, Ccr3, Mfge8, Il2, Hmgb1-ps34, RT1-B, Ptpn22, Il6, RT1-M2, Itgam, Ikbkg, Il17a, Nat2,
Hmgb1l5, Vcam1, Kng1, Il1b, Cd36, Ifng, Clu

Disease: vasculitis
A vascular disease that is characterized by inflammation of the blood vessels.
Identifier: DOID:865
Synonyms: Angiitides; Angiitis; Vasculitides
Parent terms: is a vascular disease
Child terms with annotated genes: Cogan syndrome (2); retinal vasculitis (16); thromboangiitis obliterans (8); Behcet's disease (81); Kawasaki disease (30); central nervous system vasculitis (26); phlebitis (12); Arteritis (45); Systemic Vasculitis (19); hypersensitivity vasculitis (17)
